KLF16 (Homo sapiens): relations recorded in curated interaction databases

KLF16 interacts with ACTR6 (IntAct/BioGRID) [PMID 35140242]; ADRM1 (IntAct/BioGRID) [PMID 35140242]; AGK (IntAct/BioGRID) [PMID 35140242]; AIFM1 (IntAct/BioGRID) [PMID 35140242]; AKAP8 (IntAct/BioGRID) [PMID 35140242]; AKAP8L (IntAct/BioGRID) [PMID 35140242]; ARF3 (IntAct/BioGRID) [PMID 35140242]; ARID2 (IntAct/BioGRID) [PMID 35140242]; ARID4B (IntAct/BioGRID) [PMID 35140242]; ATAD3A (IntAct/BioGRID) [PMID 35140242]; ATAD3B (IntAct/BioGRID) [PMID 35140242]; ATAD5 (IntAct/BioGRID) [PMID 35140242]; ATP1A1 (IntAct/BioGRID) [PMID 35140242]; ATP2A2 (IntAct/BioGRID) [PMID 35140242]; ATP5F1C (IntAct/BioGRID) [PMID 35140242]; ATP5PB (IntAct/BioGRID) [PMID 35140242]; ATP5PD (IntAct/BioGRID) [PMID 35140242]; ATP5PO (IntAct/BioGRID) [PMID 35140242]; ATXN1L (IntAct/BioGRID) [PMID 35140242]; BAP1 (IntAct/BioGRID) [PMID 35140242]; BAZ1B (IntAct/BioGRID) [PMID 35140242]; BBX (IntAct/BioGRID) [PMID 35140242]; BCAP31 (IntAct/BioGRID) [PMID 35140242]; BCOR (IntAct/BioGRID) [PMID 35140242]; BEND3 (IntAct/BioGRID) [PMID 35140242].
KLF16 interacts with BLM (IntAct/BioGRID) [PMID 35140242]; BPGM (IntAct/BioGRID) [PMID 26186194, 28514442, 33961781]; BRD2 (IntAct/BioGRID) [PMID 35140242]; BRIX1 (IntAct/BioGRID) [PMID 35140242]; BRMS1 (IntAct/BioGRID) [PMID 35140242]; BRMS1L (IntAct/BioGRID) [PMID 35140242]; BUD23 (IntAct/BioGRID) [PMID 35140242]; C7orf50 (IntAct/BioGRID) [PMID 35140242]; CANX (IntAct/BioGRID) [PMID 35140242]; CAPRIN1 (IntAct/BioGRID) [PMID 35140242]; CCAR2 (IntAct/BioGRID) [PMID 35140242]; CCDC174 (IntAct/BioGRID) [PMID 35140242]; CDCA2 (IntAct/BioGRID) [PMID 35140242]; CHCHD4 (IntAct/BioGRID) [PMID 35140242]; CHD7 (IntAct/BioGRID) [PMID 35140242]; CKB (IntAct/BioGRID) [PMID 35140242]; CLPX (IntAct/BioGRID) [PMID 35140242]; COX4I1 (IntAct/BioGRID) [PMID 35140242]; COX5A (IntAct/BioGRID) [PMID 35140242]; COX5B (IntAct/BioGRID) [PMID 35140242]; COX6A1 (IntAct/BioGRID) [PMID 35140242]; COX6B1 (IntAct/BioGRID) [PMID 35140242]; COX6C (IntAct/BioGRID) [PMID 35140242]; COX7A2 (IntAct/BioGRID) [PMID 35140242]; CPVL (IntAct/BioGRID) [PMID 35140242].
KLF16 interacts with CSE1L (IntAct/BioGRID) [PMID 35140242]; CTCF (IntAct/BioGRID) [PMID 35140242]; CTDSPL2 (IntAct/BioGRID) [PMID 26496610]; CTR9 (IntAct/BioGRID) [PMID 26496610]; CYB5R3 (IntAct/BioGRID) [PMID 35140242]; DAP3 (IntAct/BioGRID) [PMID 35140242]; DDOST (IntAct/BioGRID) [PMID 35140242]; DDX10 (IntAct/BioGRID) [PMID 35140242]; DDX18 (IntAct/BioGRID) [PMID 35140242]; DDX24 (IntAct/BioGRID) [PMID 35140242]; DDX27 (IntAct/BioGRID) [PMID 35140242]; DDX31 (IntAct/BioGRID) [PMID 35140242]; DDX56 (IntAct/BioGRID) [PMID 35140242]; DEAF1 (IntAct/BioGRID) [PMID 35140242]; DHX30 (IntAct/BioGRID) [PMID 35140242]; DHX37 (IntAct/BioGRID) [PMID 35140242]; DIABLO (IntAct/BioGRID) [PMID 35140242]; DNAJA1 (IntAct/BioGRID) [PMID 35140242]; DNAJA2 (IntAct/BioGRID) [PMID 35140242]; DPM1 (IntAct/BioGRID) [PMID 35140242]; E2F6 (IntAct/BioGRID) [PMID 35140242]; EGLN3 (BioGRID) [PMID 26972000]; EHMT1 (IntAct/BioGRID) [PMID 35140242]; EHMT2 (IntAct/BioGRID) [PMID 35140242]; EIF3A (IntAct/BioGRID) [PMID 35140242].
KLF16 interacts with EIF3B (IntAct/BioGRID) [PMID 35140242]; EIF3C (IntAct/BioGRID) [PMID 35140242]; EIF3D (IntAct/BioGRID) [PMID 35140242]; EIF3E (IntAct/BioGRID) [PMID 35140242]; EIF3F (IntAct/BioGRID) [PMID 35140242]; EIF3G (IntAct/BioGRID) [PMID 35140242]; EIF3H (IntAct/BioGRID) [PMID 35140242]; EIF3I (IntAct/BioGRID) [PMID 35140242]; EIF3L (IntAct/BioGRID) [PMID 35140242]; EIF4G1 (IntAct/BioGRID) [PMID 35140242]; EIF6 (IntAct/BioGRID) [PMID 35140242]; ELF1 (IntAct/BioGRID) [PMID 35140242]; ELF2 (IntAct/BioGRID) [PMID 35140242]; EMD (IntAct/BioGRID) [PMID 35140242]; EMSY (IntAct/BioGRID) [PMID 35140242]; ENG (IntAct/BioGRID) [PMID 31540324]; EP300 (BioGRID) [PMID 22203677, 33742100]; EP400 (IntAct/BioGRID) [PMID 35140242]; EPC1 (IntAct/BioGRID) [PMID 35140242]; ESS2 (IntAct/BioGRID) [PMID 35140242]; FOXA3 (IntAct/BioGRID) [PMID 25609649]; FOXC1 (IntAct/BioGRID) [PMID 35140242]; FOXJ2 (IntAct/BioGRID) [PMID 25609649]; FOXK2 (IntAct/BioGRID) [PMID 35140242]; FOXP1 (IntAct/BioGRID) [PMID 35140242].
KLF16 interacts with FTSJ3 (IntAct/BioGRID) [PMID 35140242]; G3BP1 (IntAct/BioGRID) [PMID 35140242]; G3BP2 (IntAct/BioGRID) [PMID 35140242]; GABPA (IntAct/BioGRID) [PMID 35140242]; GANAB (IntAct/BioGRID) [PMID 35140242]; GATAD1 (IntAct/BioGRID) [PMID 35140242]; GLO1 (IntAct/BioGRID) [PMID 35140242]; GMEB2 (IntAct/BioGRID) [PMID 35140242]; GNB4 (IntAct/BioGRID) [PMID 35140242]; GNG12 (IntAct/BioGRID) [PMID 35140242]; GNL2 (IntAct/BioGRID) [PMID 35140242]; GNL3 (IntAct/BioGRID) [PMID 35140242]; GON4L (IntAct/BioGRID) [PMID 35140242]; GPATCH4 (IntAct/BioGRID) [PMID 35140242]; GPATCH8 (IntAct/BioGRID) [PMID 35140242]; GTF2I (IntAct/BioGRID) [PMID 35140242]; GTF3C1 (IntAct/BioGRID) [PMID 35140242]; GTF3C3 (IntAct/BioGRID) [PMID 35140242]; GTPBP4 (IntAct/BioGRID) [PMID 35140242]; H1-10 (IntAct/BioGRID) [PMID 35140242]; H4C1 (BioGRID) [PMID 30804502]; H4C11 (BioGRID) [PMID 30804502]; H4C12 (BioGRID) [PMID 30804502]; H4C13 (BioGRID) [PMID 30804502]; H4C14 (BioGRID) [PMID 30804502].
KLF16 interacts with H4C15 (BioGRID) [PMID 30804502]; H4C16 (BioGRID) [PMID 30804502]; H4C2 (BioGRID) [PMID 30804502]; H4C3 (BioGRID) [PMID 30804502]; H4C4 (BioGRID) [PMID 30804502]; H4C5 (BioGRID) [PMID 30804502]; H4C6 (BioGRID) [PMID 30804502]; H4C8 (BioGRID) [PMID 30804502]; H4C9 (BioGRID) [PMID 30804502]; HACD3 (IntAct/BioGRID) [PMID 35140242]; HDAC7 (IntAct/BioGRID) [PMID 32296183]; HDLBP (BioGRID) [PMID 36244648]; HIGD1A (IntAct/BioGRID) [PMID 35140242]; HIVEP1 (IntAct/BioGRID) [PMID 35140242]; HNRNPD (IntAct/BioGRID) [PMID 26496610]; HNRNPH1 (BioGRID) [PMID 26760575]; HNRNPH3 (IntAct/BioGRID) [PMID 35140242]; HNRNPUL1 (IntAct/BioGRID) [PMID 35140242]; HP1BP3 (IntAct/BioGRID) [PMID 35140242]; HSD17B12 (IntAct/BioGRID) [PMID 35140242]; HSP90B1 (IntAct/BioGRID) [PMID 26496610]; HSPA4 (IntAct/BioGRID) [PMID 35140242]; HSPA4L (IntAct/BioGRID) [PMID 35140242]; HSPH1 (IntAct/BioGRID) [PMID 35140242]; HUWE1 (IntAct/BioGRID) [PMID 26496610].
KLF16 interacts with IGF2BP1 (IntAct/BioGRID) [PMID 35140242]; IGF2BP3 (IntAct/BioGRID) [PMID 35140242]; IKZF3 (IntAct/BioGRID) [PMID 35140242]; ILF2 (IntAct/BioGRID) [PMID 35140242]; IMMT (IntAct/BioGRID) [PMID 35140242]; ING1 (IntAct/BioGRID) [PMID 35140242]; ING2 (IntAct/BioGRID) [PMID 35140242]; ING3 (IntAct/BioGRID) [PMID 35140242]; INTS12 (IntAct/BioGRID) [PMID 35140242]; IRS4 (IntAct/BioGRID) [PMID 35140242]; KANSL3 (IntAct/BioGRID) [PMID 35140242]; KBTBD6 (IntAct/BioGRID) [PMID 35140242]; KCMF1 (IntAct/BioGRID) [PMID 35140242]; KDM2B (IntAct/BioGRID) [PMID 35140242]; KDM6A (IntAct/BioGRID) [PMID 35140242]; KHDRBS1 (IntAct/BioGRID) [PMID 35140242]; KIF23 (IntAct/BioGRID) [PMID 35140242]; KMT2B (IntAct/BioGRID) [PMID 35140242]; KMT2D (IntAct/BioGRID) [PMID 35140242]; KRI1 (IntAct/BioGRID) [PMID 35140242]; L3MBTL2 (IntAct/BioGRID) [PMID 35140242]; L3MBTL3 (IntAct/BioGRID) [PMID 35140242]; LARP1 (IntAct/BioGRID) [PMID 35140242]; LAS1L (IntAct/BioGRID) [PMID 35140242]; LBR (IntAct/BioGRID) [PMID 35140242].
KLF16 interacts with LENG8 (IntAct/BioGRID) [PMID 35140242]; LIN54 (IntAct/BioGRID) [PMID 35140242]; LRIF1 (IntAct/BioGRID) [PMID 35140242]; LRRC59 (IntAct/BioGRID) [PMID 35140242]; LSM14A (IntAct/BioGRID) [PMID 35140242]; LTV1 (IntAct/BioGRID) [PMID 35140242]; MAP7 (IntAct/BioGRID) [PMID 35140242]; MAP7D1 (IntAct/BioGRID) [PMID 35140242]; MAX (IntAct/BioGRID) [PMID 35140242]; MBTD1 (IntAct/BioGRID) [PMID 35140242]; MECOM (IntAct/BioGRID) [PMID 35140242]; MEF2D (IntAct/BioGRID) [PMID 35140242]; MFAP1 (IntAct/BioGRID) [PMID 35140242]; MGA (IntAct/BioGRID) [PMID 35140242]; MRPL12 (IntAct/BioGRID) [PMID 35140242]; MRPL4 (IntAct/BioGRID) [PMID 35140242]; MRPS18B (IntAct/BioGRID) [PMID 35140242]; MRPS2 (IntAct/BioGRID) [PMID 35140242]; MRPS22 (IntAct/BioGRID) [PMID 35140242]; MRPS23 (IntAct/BioGRID) [PMID 35140242]; MRPS26 (IntAct/BioGRID) [PMID 35140242]; MRPS27 (IntAct/BioGRID) [PMID 35140242]; MRPS31 (IntAct/BioGRID) [PMID 35140242]; MRPS34 (IntAct/BioGRID) [PMID 35140242]; MRPS35 (IntAct/BioGRID) [PMID 35140242].
KLF16 interacts with MRPS5 (IntAct/BioGRID) [PMID 35140242]; MRPS7 (IntAct/BioGRID) [PMID 35140242]; MRPS9 (IntAct/BioGRID) [PMID 35140242]; MT-CO2 (IntAct/BioGRID) [PMID 35140242]; MYBBP1A (IntAct/BioGRID) [PMID 35140242]; MYBL2 (IntAct/BioGRID) [PMID 35140242]; MYC (BioGRID) [PMID 36424410]; MYL12A (IntAct/BioGRID) [PMID 35140242]; NASP (IntAct/BioGRID) [PMID 26496610]; NAT10 (IntAct/BioGRID) [PMID 35140242]; NDUFA5 (IntAct/BioGRID) [PMID 35140242]; NFIA (IntAct/BioGRID) [PMID 35140242]; NFIB (IntAct/BioGRID) [PMID 35140242]; NFIC (IntAct/BioGRID) [PMID 35140242]; NFRKB (IntAct/BioGRID) [PMID 35140242]; NIPBL (IntAct/BioGRID) [PMID 35140242]; NME1 (IntAct/BioGRID) [PMID 35140242]; NME2 (IntAct/BioGRID) [PMID 35140242]; NOC3L (IntAct/BioGRID) [PMID 35140242]; NOC4L (IntAct/BioGRID) [PMID 35140242]; NOLC1 (IntAct/BioGRID) [PMID 35140242]; NOP14 (IntAct/BioGRID) [PMID 35140242]; NOP16 (IntAct/BioGRID) [PMID 35140242]; NOP53 (IntAct/BioGRID) [PMID 35140242]; NOP56 (IntAct/BioGRID) [PMID 35140242].
KLF16 interacts with NOSIP (IntAct/BioGRID) [PMID 35140242]; NPAT (IntAct/BioGRID) [PMID 35140242]; NR2C1 (IntAct/BioGRID) [PMID 35140242]; NR2C2 (IntAct/BioGRID) [PMID 35140242]; NSUN2 (IntAct/BioGRID) [PMID 35140242]; NUDC (IntAct/BioGRID) [PMID 35140242]; NUSAP1 (IntAct/BioGRID) [PMID 35140242]; NXF1 (IntAct/BioGRID) [PMID 35140242]; P4HB (IntAct/BioGRID) [PMID 35140242]; PAX5 (BioGRID) [PMID 35140242]; PCGF1 (IntAct/BioGRID) [PMID 35140242]; PCGF6 (IntAct/BioGRID) [PMID 35140242]; PCNA (IntAct/BioGRID) [PMID 35140242]; PES1 (IntAct/BioGRID) [PMID 35140242]; PFKP (IntAct/BioGRID) [PMID 35140242]; PGAM5 (IntAct/BioGRID) [PMID 35140242]; PGRMC1 (IntAct/BioGRID) [PMID 35140242]; PHB1 (IntAct/BioGRID) [PMID 35140242]; PHB2 (IntAct/BioGRID) [PMID 35140242]; PHF12 (IntAct/BioGRID) [PMID 35140242]; PHF6 (IntAct/BioGRID) [PMID 35140242]; PITX1 (IntAct/BioGRID) [PMID 35140242]; POGZ (IntAct/BioGRID) [PMID 35140242]; POLH (IntAct/BioGRID) [PMID 35140242]; POLK (IntAct/BioGRID) [PMID 26496610].
KLF16 interacts with POU2F1 (IntAct/BioGRID) [PMID 35140242]; PPIL1 (IntAct/BioGRID) [PMID 35140242]; PRDX3 (IntAct/BioGRID) [PMID 35140242]; PRKCSH (IntAct/BioGRID) [PMID 35140242]; PRMT1 (IntAct/BioGRID) [PMID 35140242]; PRPF19 (IntAct/BioGRID) [PMID 35140242]; PRRC2A (IntAct/BioGRID) [PMID 35140242]; PRRC2B (IntAct/BioGRID) [PMID 35140242]; PRRC2C (IntAct/BioGRID) [PMID 35140242]; PSMA1 (IntAct/BioGRID) [PMID 35140242]; PSMA2 (IntAct/BioGRID) [PMID 35140242]; PSMA4 (IntAct/BioGRID) [PMID 35140242]; PSMA5 (IntAct/BioGRID) [PMID 35140242]; PSMA7 (IntAct/BioGRID) [PMID 35140242]; PSMB1 (IntAct/BioGRID) [PMID 35140242]; PSMB2 (IntAct/BioGRID) [PMID 35140242]; PSMB3 (IntAct/BioGRID) [PMID 35140242]; PSMB4 (IntAct/BioGRID) [PMID 35140242]; PSMB5 (IntAct/BioGRID) [PMID 35140242]; PSMB6 (IntAct/BioGRID) [PMID 35140242]; PSMB7 (IntAct/BioGRID) [PMID 35140242]; PSMC1 (IntAct/BioGRID) [PMID 35140242]; PSMC2 (IntAct/BioGRID) [PMID 35140242]; PSMC3 (IntAct/BioGRID) [PMID 35140242]; PSMC4 (IntAct/BioGRID) [PMID 35140242].
KLF16 interacts with PSMC5 (IntAct/BioGRID) [PMID 35140242]; PSMC6 (IntAct/BioGRID) [PMID 35140242]; PSMD1 (IntAct/BioGRID) [PMID 35140242]; PSMD11 (IntAct/BioGRID) [PMID 35140242]; PSMD12 (IntAct/BioGRID) [PMID 35140242]; PSMD13 (IntAct/BioGRID) [PMID 35140242]; PSMD14 (IntAct/BioGRID) [PMID 35140242]; PSMD2 (IntAct/BioGRID) [PMID 35140242]; PSMD4 (IntAct/BioGRID) [PMID 35140242]; PSMD6 (IntAct/BioGRID) [PMID 35140242]; PSMD7 (IntAct/BioGRID) [PMID 35140242]; PSMD8 (IntAct/BioGRID) [PMID 35140242]; PSME3 (IntAct/BioGRID) [PMID 35140242]; PTBP3 (IntAct) [PMID 22575643]; PTCD3 (IntAct/BioGRID) [PMID 35140242]; PTMA (IntAct/BioGRID) [PMID 35140242]; PUM3 (IntAct/BioGRID) [PMID 35140242]; PWP1 (IntAct/BioGRID) [PMID 35140242]; QSER1 (IntAct/BioGRID) [PMID 35140242]; RAB1A (IntAct/BioGRID) [PMID 35140242]; RAB7A (IntAct/BioGRID) [PMID 35140242]; RAB8A (IntAct/BioGRID) [PMID 35140242]; RACGAP1 (IntAct/BioGRID) [PMID 35140242]; RAD21 (IntAct/BioGRID) [PMID 35140242]; RAF1 (BioGRID) [PMID 36244648].
KLF16 interacts with RANBP1 (IntAct/BioGRID) [PMID 35140242]; RBM28 (IntAct/BioGRID) [PMID 35140242]; RBM34 (IntAct/BioGRID) [PMID 35140242]; RCN2 (IntAct/BioGRID) [PMID 35140242]; RECQL5 (IntAct/BioGRID) [PMID 35140242]; RHOA (IntAct/BioGRID) [PMID 35140242]; RLF (IntAct/BioGRID) [PMID 35140242]; RPA1 (IntAct/BioGRID) [PMID 35140242]; RPA2 (IntAct/BioGRID) [PMID 35140242]; RPL10 (BioGRID) [PMID 35140242]; RPL13A (IntAct/BioGRID) [PMID 35140242]; RPL18A (IntAct/BioGRID) [PMID 35140242]; RPL26 (BioGRID) [PMID 35140242]; RPL26L1 (BioGRID) [PMID 35140242]; RPL31 (IntAct/BioGRID) [PMID 35140242]; RPL32 (IntAct/BioGRID) [PMID 35140242]; RPL36 (IntAct/BioGRID) [PMID 35140242]; RPL36A (BioGRID) [PMID 35140242]; RPL36AL (BioGRID) [PMID 35140242]; RPL37A (IntAct/BioGRID) [PMID 35140242]; RPL39 (BioGRID) [PMID 35140242]; RPN1 (IntAct/BioGRID) [PMID 35140242]; RPN2 (IntAct/BioGRID) [PMID 35140242]; RPS10 (IntAct/BioGRID) [PMID 35140242]; RPS11 (IntAct/BioGRID) [PMID 35140242].
KLF16 interacts with RPS13 (IntAct/BioGRID) [PMID 35140242]; RPS15 (IntAct/BioGRID) [PMID 35140242]; RPS17 (IntAct/BioGRID) [PMID 35140242]; RPS5 (IntAct/BioGRID) [PMID 35140242]; RREB1 (IntAct/BioGRID) [PMID 35140242]; RRP12 (IntAct/BioGRID) [PMID 35140242]; RRP1B (IntAct/BioGRID) [PMID 35140242]; RSBN1 (IntAct/BioGRID) [PMID 35140242]; RSL1D1 (IntAct/BioGRID) [PMID 35140242]; RUVBL2 (IntAct/BioGRID) [PMID 35140242]; SAP130 (IntAct/BioGRID) [PMID 35140242]; SCAF11 (IntAct/BioGRID) [PMID 35140242]; SDAD1 (IntAct/BioGRID) [PMID 35140242]; SEC13 (IntAct/BioGRID) [PMID 35140242]; SEC16A (IntAct/BioGRID) [PMID 35140242]; SEC22B (IntAct/BioGRID) [PMID 35140242]; SFXN1 (IntAct/BioGRID) [PMID 35140242]; SIN3A (IntAct/BioGRID/HPRD) [PMID 11438660, 12036432, 22203677, 35140242]; SIN3B (BioGRID) [PMID 22203677]; SINHCAF (IntAct/BioGRID) [PMID 35140242]; SLU7 (IntAct/BioGRID) [PMID 35140242]; SMC1A (IntAct/BioGRID) [PMID 35140242]; SMC3 (IntAct/BioGRID) [PMID 35140242]; SMCHD1 (IntAct/BioGRID) [PMID 35140242]; SMN1 (IntAct/BioGRID) [PMID 35140242].
KLF16 interacts with SMN2 (IntAct/BioGRID) [PMID 35140242]; SNW1 (IntAct/BioGRID) [PMID 35140242]; SOX5 (IntAct/BioGRID) [PMID 35140242]; SRP68 (IntAct/BioGRID) [PMID 35140242]; SSB (IntAct/BioGRID) [PMID 35140242]; SSBP1 (IntAct/BioGRID) [PMID 35140242]; STMN1 (IntAct/BioGRID) [PMID 35140242]; STT3A (IntAct/BioGRID) [PMID 35140242]; SUDS3 (IntAct/BioGRID) [PMID 35140242]; SURF6 (IntAct/BioGRID) [PMID 35140242]; SYNCRIP (IntAct/BioGRID) [PMID 26496610]; TAF1 (IntAct/BioGRID) [PMID 35140242]; TAF3 (IntAct/BioGRID) [PMID 35140242]; TAF4 (IntAct/BioGRID) [PMID 35140242]; TAF5 (IntAct/BioGRID) [PMID 35140242]; TAF6 (IntAct/BioGRID) [PMID 35140242]; TARDBP (IntAct/BioGRID) [PMID 35140242]; TCF7L2 (IntAct/BioGRID) [PMID 35140242]; TECR (IntAct/BioGRID) [PMID 35140242]; TFAM (IntAct/BioGRID) [PMID 35140242]; TFAP4 (IntAct/BioGRID) [PMID 35140242]; TFDP1 (IntAct/BioGRID) [PMID 35140242]; TFE3 (IntAct/BioGRID) [PMID 35140242]; TFRC (IntAct/BioGRID) [PMID 35140242]; TGOLN2 (BioGRID) [PMID 35696571].
KLF16 interacts with THOC5 (IntAct/BioGRID) [PMID 26496610]; TIMM13 (IntAct/BioGRID) [PMID 35140242]; TMED10 (IntAct/BioGRID) [PMID 35140242]; TMED2 (IntAct/BioGRID) [PMID 35140242]; TMED9 (IntAct/BioGRID) [PMID 35140242]; TMEM132A (IntAct/BioGRID) [PMID 26496610]; TPX2 (IntAct/BioGRID) [PMID 35140242]; TRIM25 (BioGRID) [PMID 29117863]; TRMT112 (IntAct/BioGRID) [PMID 35140242]; TRPS1 (IntAct/BioGRID) [PMID 35140242]; TWNK (IntAct/BioGRID) [PMID 35140242]; UBE2K (IntAct/BioGRID) [PMID 26496610]; UBN2 (IntAct/BioGRID) [PMID 35140242]; UBTF (IntAct/BioGRID) [PMID 35140242]; UQCRC1 (IntAct/BioGRID) [PMID 35140242]; UQCRC2 (IntAct/BioGRID) [PMID 35140242]; UTP14A (IntAct/BioGRID) [PMID 35140242]; VAPA (IntAct/BioGRID) [PMID 35140242]; VDAC1 (IntAct/BioGRID) [PMID 35140242]; VDAC2 (IntAct/BioGRID) [PMID 35140242]; VDAC3 (IntAct/BioGRID) [PMID 35140242]; VPS72 (IntAct/BioGRID) [PMID 35140242]; WASF2 (BioGRID) [PMID 22939629]; WDR5 (BioGRID) [PMID 33022573]; WIZ (IntAct/BioGRID) [PMID 35140242].
KLF16 interacts with XRN2 (IntAct/BioGRID) [PMID 35140242]; YAP1 (IntAct/BioGRID) [PMID 35140242]; YEATS4 (IntAct/BioGRID) [PMID 26496610]; YTHDF1 (IntAct/BioGRID) [PMID 35140242]; YTHDF2 (IntAct/BioGRID) [PMID 35140242]; YTHDF3 (IntAct/BioGRID) [PMID 35140242]; YY1 (IntAct/BioGRID) [PMID 35140242]; ZBTB10 (IntAct/BioGRID) [PMID 35140242]; ZBTB14 (IntAct/BioGRID) [PMID 35140242]; ZBTB33 (IntAct/BioGRID) [PMID 26496610]; ZBTB38 (BioGRID) [PMID 29490077]; ZEB2 (IntAct/BioGRID) [PMID 35140242]; ZFP91 (IntAct/BioGRID) [PMID 35140242]; ZHX1 (IntAct/BioGRID) [PMID 35140242]; ZHX2 (IntAct/BioGRID) [PMID 35140242]; ZKSCAN3 (IntAct/BioGRID) [PMID 35140242]; ZKSCAN4 (IntAct/BioGRID) [PMID 35140242]; ZMPSTE24 (IntAct/BioGRID) [PMID 35140242]; ZMYM3 (IntAct/BioGRID) [PMID 35140242]; ZNF107 (IntAct/BioGRID) [PMID 35140242]; ZNF131 (IntAct/BioGRID) [PMID 35140242]; ZNF143 (IntAct/BioGRID) [PMID 35140242]; ZNF146 (IntAct/BioGRID) [PMID 35140242]; ZNF148 (IntAct/BioGRID) [PMID 35140242]; ZNF281 (IntAct/BioGRID) [PMID 35140242].
KLF16 interacts with ZNF503 (IntAct/BioGRID) [PMID 35140242]; ZNF507 (IntAct/BioGRID) [PMID 35140242]; ZNF512 (IntAct/BioGRID) [PMID 35140242]; ZNF521 (IntAct/BioGRID) [PMID 35140242]; ZNF644 (IntAct/BioGRID) [PMID 35140242]; ZNF724 (IntAct/BioGRID) [PMID 35140242]; ZNF768 (IntAct/BioGRID) [PMID 35140242]; ZNF770 (IntAct/BioGRID) [PMID 35140242]; ZNF850 (IntAct/BioGRID) [PMID 35140242]; ZRANB1 (BioGRID) [PMID 35944360]; ZSCAN21 (IntAct/BioGRID) [PMID 35140242].